# PGM1

Organism: Homo sapiens
Source: miEAA, miRTarBase mature

microRNAs (3):
- hsa-let-7b-5p
- hsa-miR-124-3p
- hsa-miR-30a-5p
